Compounds and their targets, DrugCentral
Organism: Aliivibrio fischeri

fendiline: Transcriptional activator protein luxR (luxR; pIC50 4.04; unclassified)
pimethixene: Transcriptional activator protein luxR (luxR; pIC50 4.25; unclassified)
sertraline: Transcriptional activator protein luxR (luxR; pIC50 4.57; unclassified)
tamoxifen: Transcriptional activator protein luxR (luxR; pIC50 4.4; unclassified)
terfenadine: Transcriptional activator protein luxR (luxR; pIC50 4.04; unclassified)
